# negative regulation of lipid catabolic process

Organism: Drosophila melanogaster
Source: Gene Ontology annotations
Aspect: biological process
Evidence codes: IGI genetic interaction; IMP mutant phenotype

Any process that stops, prevents, or reduces the frequency, rate or extent of the chemical reactions and pathways resulting in the breakdown of lipids.

Genes annotated directly (4):
- CG2145 (uncharacterized protein): involved in, IMP PMID:37803019
- EndoU (Endoribonuclease U-specific): involved in, IGI with CG2145 PMID:37803019
- Lsd-2 (Lipid storage droplet-2): involved in, IMP PMID:22505614; IMP PMID:35132760
- schlank (schlank): involved in, IMP PMID:19834458

Further genes annotated to more specific terms (4):
- chico (chico)
- Lkb1 (Lkb1 kinase)
- Akt (Akt kinase)
- Sik3 (Salt-inducible kinase 3)

Identifier: GO:0050995
Synonyms: down regulation of lipid catabolic process; down-regulation of lipid catabolic process; downregulation of lipid catabolic process; negative regulation of lipid breakdown; negative regulation of lipid catabolism; negative regulation of lipid degradation
Parent terms: is a negative regulation of catabolic process; is a negative regulation of lipid metabolic process; is a regulation of lipid catabolic process
Regulates: negatively regulates lipid catabolic process
Child terms with annotated genes: negative regulation of triglyceride catabolic process (4)
